oral clefts
Homo sapiens, Harmonizome dataset GAD Gene-Disease Associations

disease cluster belonging to disease group other (Genetic Association Database)

Set type: disease
Association: gene-disease associations curated from genetic association studies
Measurement: genetic association by data aggregation from genome-wide association and other genetic association studies

Genes (12):
CLPTM1, CRISPLD2, FGFR2, GABRB3, GLI2, IRF6, PTCH1, RARA, RYK, SATB2, SUMO1, TGFA
